Organism: Xenopus laevis
Source: Gene Ontology annotations
Aspect: biological process
Evidence codes: IDA direct assay; IEA electronic annotation; IMP mutant phenotype; ISS sequence or structural similarity

Genes annotated directly (8):
- sfrp5.L (secreted frizzled-related protein 5 L homeolog): acts upstream of or within, IMP PMID:18981481
- gsk3b.L (glycogen synthase kinase 3 beta L homeolog): acts upstream of or within, IDA PMID:18215320
- axin1.L (axin 1 L homeolog): acts upstream of or within, IEA; ISS
- edil3.L (EGF like repeats and discoidin domains 3 L homeolog): acts upstream of or within, IMP PMID:20823067
- sox17a.L (SRY-box 17 alpha L homeolog): acts upstream of or within, IDA PMID:17875931
- mak.L (male germ cell associated kinase L homeolog): acts upstream of or within, IMP PMID:16790480
- wnt11.S (Wnt family member 11 S homeolog): acts upstream of or within, IDA PMID:20823067
- sox3.S (SRY-box 3 S homeolog): acts upstream of or within, IDA PMID:17875931

Genes annotated directly: acts upstream of or within, IEA (13):
- axin1.S (axin 1 S homeolog)
- axin2.L (axin 2 L homeolog)
- axin2.S (axin 2 S homeolog)
- axin2l.L (axin 2 like L homeolog)
- axin2l.S (axin 2 like S homeolog)
- ctnnbip1.L (catenin beta interacting protein 1 L homeolog)
- ctnnbip1.S (catenin beta interacting protein 1 S homeolog)
- frzb.L (frizzled related protein L homeolog)
- frzb.S (frizzled related protein S homeolog)
- nkd1.L (naked cuticle homolog 1 L homeolog)
- nphp4.2.L (nephronophthisis 4, gene 2 L homeolog)
- sdhaf2.L (succinate dehydrogenase complex assembly factor 2 L homeolog)
- sdhaf2.S (succinate dehydrogenase complex assembly factor 2 S homeolog)

Genes annotated directly: acts upstream of or within, ISS (8):
- amer2.S (APC membrane recruitment protein 2 S homeolog)
- lmbr1l.L (limb development membrane protein 1-like L homeolog)
- nphp3.L (nephronophthisis 3 (adolescent) L homeolog)
- sox9.S (SRY-box 9 S homeolog)
- vangl2.L (VANGL planar cell polarity protein 2 L homeolog)
- vangl2.S (VANGL planar cell polarity protein 2 S homeolog)
- wnt11b.L (wingless-type MMTV integration site family, member 11B L homeolog)
- znrf3.S (zinc and ring finger 3 S homeolog)

GO term: negative regulation of canonical Wnt signaling pathway
Any process that decreases the rate, frequency, or extent of the Wnt signaling pathway through beta-catenin, the series of molecular signals initiated by binding of a Wnt protein to a frizzled family receptor on the surface of the target cell, followed by propagation of the signal via beta-catenin, and ending with a change in transcription of target genes.
Identifier: GO:0090090
Synonyms: negative regulation of canonical Wnt receptor signaling pathway; negative regulation of canonical Wnt receptor signalling pathway; negative regulation of canonical Wnt-activated signaling pathway; negative regulation of Wnt receptor signaling pathway through beta-catenin
Parent terms: is a negative regulation of Wnt signaling pathway; is a regulation of canonical Wnt signaling pathway
Regulates: negatively regulates canonical Wnt signaling pathway
